GO term: N-acetylneuraminate metabolic process
Species: Canis lupus familiaris
Database: Gene Ontology annotations
Description: The chemical reactions and pathways involving N-acetylneuraminate, the anion of 5-(acetylamino)-3,5-dideoxy-D-glycero-D-galacto-non-3-ulosonic acid.
Identifier: GO:0006054
Synonyms: N-acetylneuraminate metabolism
Parent terms: is a amino sugar metabolic process; is a carboxylic acid metabolic process
Child terms with annotated genes: N-acetylneuraminate catabolic process (5); N-acetylneuraminate biosynthetic process (3)
Aspect: biological process
Evidence codes: IEA electronic annotation

Genes annotated directly: involved in, IEA (5):
- CMAH (cytidine monophospho-N-acetylneuraminic acid hydroxylase)
- CMAS (cytidine monophosphate N-acetylneuraminic acid synthetase)
- NANS (N-acetylneuraminate synthase)
- SLC35A1 (solute carrier family 35 member A1)
- ST6GAL1 (ST6 beta-galactoside alpha-2,6-sialyltransferase 1)

Further genes annotated to more specific terms (7):
A0A8I3PCY4, AMDHD2, GNPDA1, GNPDA2, NAGK, NANP, RENBP
